mitochondrial DNA depletion syndrome 17
Xenopus laevis, Alliance of Genome Resources disease annotations

A mitochondrial DNA depletion syndrome characterized by childhood onset of encephalopathy, stroke-like episodes, lactic acidosis, hypocitrullinemia, and multiple mitochondrial oxidative phosphorylation deficiencies that has material basis in homozygous mutation in the MRM2 gene on chromosome 7p22.3. Phenotype is similar to MELAS syndrome.

Identifier: DOID:0070448
Synonyms: MRM2-related condition; MTDPS17
Parent terms: is a autosomal recessive disease; is a mitochondrial DNA depletion syndrome
Evidence codes: IEA electronic annotation

Associated genes (1):
- mrm2.S (mitochondrial rRNA methyltransferase 2): implicated via orthology, IEA based on MRM2 (Hsa)
